Organism: Homo sapiens
Source: Enrichr library Rummagene transcription factors
Set type: gene sets mined from supplementary tables of open-access papers
Resource: https://rummagene.com/

Genes (20):
IRF5 IRF7 IRF8 IRGM ISG15 ISG20 ITCH ITGA1 ITGA2 ITGA2B ITGA4 ITGA5 ITGA6 ITGAE ITGAL ITGAM ITGAX ITGB1 ITGB2 ITGB3

Gene list: PMC10238838-mmc4.pdf-122-IRF4 IRF4
Study: PMC10238838
